PMC5884424-NIHMS74384-supplement-Supplementary Table 5.Xlsx-Deg HSC Vs LMPP up-Unnamed 0
Homo sapiens, Enrichr library Rummagene signatures

Study: PMC5884424
Set type: gene sets mined from supplementary tables of open-access papers
Resource: https://rummagene.com/

Labelled up (69):
- AFAP1L2 (actin filament associated protein 1 like 2)
- AP2B1 (adaptor related protein complex 2 subunit beta 1)
- AREG (amphiregulin)
- ARHGAP20 (Rho GTPase activating protein 20)
- ARHGEF12 (Rho guanine nucleotide exchange factor 12)
- ARV1 (ARV1 fatty acid homeostasis modulator)
- ATP2B4 (ATPase plasma membrane Ca2+ transporting 4)
- BIRC2 (baculoviral IAP repeat containing 2)
- C1GALT1C1 (C1GALT1 specific chaperone 1)
- CCNH (cyclin H)
- CFH (complement factor H)
- CLEC14A (C-type lectin domain containing 14A)
- CLU (clusterin)
- CPVL (carboxypeptidase vitellogenic like)
- CRHBP (corticotropin releasing hormone binding protein)
- CTNNA1 (catenin alpha 1)
- CXXC1 (CXXC finger protein 1)
- DLG1 (discs large MAGUK scaffold protein 1)
- EPB42 (erythrocyte membrane protein band 4.2)
- EPOR (erythropoietin receptor)
- ETV5 (ETS variant transcription factor 5)
- FAAP20 (FA core complex associated protein 20)
- FARP2 (FERM, ARH/RhoGEF and pleckstrin domain protein 2)
- FASTKD2 (FASTK mitochondrial RNA regulator 2)
- FKBP9 (FKBP prolyl isomerase 9)
- FOSL1 (FOS like 1, AP-1 transcription factor subunit)
- FREM1 (FRAS1 related extracellular matrix 1)
- GADD45A (growth arrest and DNA damage inducible alpha)
- GLYCTK (glycerate kinase)
- GPR137B (G protein-coupled receptor 137B)
- H1-4 (H1.4 linker histone, cluster member)
- HEG1 (heart development protein with EGF like domains 1)
- HIF3A (hypoxia inducible factor 3 subunit alpha)
- HLF (HLF transcription factor, PAR bZIP family member)
- HMGA2 (high mobility group AT-hook 2)
- HNRNPLL (heterogeneous nuclear ribonucleoprotein L like)
- HYAL3 (hyaluronidase 3)
- ITGA2 (integrin subunit alpha 2)
- KIT (KIT proto-oncogene, receptor tyrosine kinase)
- LYSMD1 (LysM domain containing 1)
- MACIR (macrophage immunometabolism regulator)
- MDK (midkine)
- MECOM (MDS1 and EVI1 complex locus)
- MGST1 (microsomal glutathione S-transferase 1)
- MLLT3 (MLLT3 super elongation complex subunit)
- MRC2 (mannose receptor C-type 2)
- MYCT1 (MYC target 1)
- NARS2 (asparaginyl-tRNA synthetase 2, mitochondrial)
- NFE2L3 (NFE2 like bZIP transcription factor 3)
- NFIA (nuclear factor I A)
- PFN2 (profilin 2)
- PHACTR1 (phosphatase and actin regulator 1)
- PLS3 (plastin 3)
- PLXDC2 (plexin domain containing 2)
- PREX2 (phosphatidylinositol-3,4,5-trisphosphate dependent Rac exchange factor 2)
- PRPF3 (pre-mRNA processing factor 3)
- PUDP (pseudouridine 5'-phosphatase)
- RPP38 (ribonuclease P/MRP subunit p38)
- SOCS2 (suppressor of cytokine signaling 2)
- SVOPL (SVOP like)
- SYTL4 (synaptotagmin like 4)
- TC2N (tandem C2 domains, nuclear)
- TPST1 (tyrosylprotein sulfotransferase 1)
- TRMO (tRNA methyltransferase O)
- TTC28 (tetratricopeptide repeat domain 28)
- TWSG1 (twisted gastrulation BMP signaling modulator 1)
- TXNL4B (thioredoxin like 4B)
- USP15 (ubiquitin specific peptidase 15)
- ZNF184 (zinc finger protein 184)
